Phenotype: Lack of oocyte pronucleus formation
Species: Homo sapiens
Database: Human Phenotype Ontology gene annotations
Description: An abnormality of oocyte maturation characterized by the inability of oocytes to form pronuclei after in vitro fertilization procedures. Oocytes normally show two pronuclei 17 to 20 hours after in vitro insemination.
Identifier: HP:0034719
Parent terms: is a Abnormal female meiosis

Genes with this phenotype in their diseases (1):
- WEE2 (WEE2 oocyte meiosis inhibiting kinase): oocyte maturation defect 5 (OMIM:617996, 4/4)
